Organism: Homo sapiens
Source: Enrichr library Rummagene transcription factors
Set type: gene sets mined from supplementary tables of open-access papers
Resource: https://rummagene.com/

Genes (38):
- ADK (adenosine kinase)
- AJAP1 (adherens junctions associated protein 1)
- ARHGEF3 (Rho guanine nucleotide exchange factor 3)
- B3GALT5 (beta-1,3-galactosyltransferase 5)
- B3GAT2 (beta-1,3-glucuronyltransferase 2)
- CCDC85C (coiled-coil domain containing 85C)
- CDC42EP3 (CDC42 effector protein 3)
- CDC42EP4 (CDC42 effector protein 4)
- CDH12 (cadherin 12)
- CDH13 (cadherin 13)
- CDH8 (cadherin 8)
- COL25A1 (collagen type XXV alpha 1 chain)
- CPNE4 (copine 4)
- EFTUD2 (elongation factor Tu GTP binding domain containing 2)
- EPHA5 (EPH receptor A5)
- FAM43A (family with sequence similarity 43 member A)
- FAT1 (FAT atypical cadherin 1)
- GPC3 (glypican 3)
- HPCA (hippocalcin)
- IQGAP2 (IQ motif containing GTPase activating protein 2)
- KIRREL3 (kirre like nephrin family adhesion molecule 3)
- LINGO2 (leucine rich repeat and Ig domain containing 2)
- LRIG1 (leucine rich repeats and immunoglobulin like domains 1)
- MTHFD1L (methylenetetrahydrofolate dehydrogenase (NADP+ dependent) 1 like)
- MTUS2 (microtubule associated scaffold protein 2)
- NRIP1 (nuclear receptor interacting protein 1)
- NTM (neurotrimin)
- NTNG1 (netrin G1)
- PIP5K1B (phosphatidylinositol-4-phosphate 5-kinase type 1 beta)
- PLEKHG3 (pleckstrin homology and RhoGEF domain containing G3)
- PTPRD (protein tyrosine phosphatase receptor type D)
- PTPRN2 (protein tyrosine phosphatase receptor type N2)
- RALYL (RALY RNA binding protein like)
- SLC2A13 (solute carrier family 2 member 13)
- SLC35F4 (solute carrier family 35 member F4)
- SMARCA2 (SWI/SNF related BAF chromatin remodeling complex subunit ATPase 2)
- TFRC (transferrin receptor)
- TUT1 (terminal uridylyl transferase 1, U6 snRNA-specific)

Set: PMC6938365-pone.0226733.s019.txt--NANOG NANOG
Study: PMC6938365
